Organism: Bos taurus
Source: Gene Ontology annotations
Aspect: molecular function
Evidence codes: IEA electronic annotation; ISS sequence or structural similarity

Genes annotated directly (1):
- PPP2CA (protein phosphatase 2 catalytic subunit alpha): enables, ISS; IEA

GO term: RNA polymerase II CTD heptapeptide repeat S2 phosphatase activity
Catalysis of the reaction: RNA polymerase II large subunit CTD heptapeptide repeat--phospho-L-serine (consensus YSPTSPS)(position 2) + H2O = RNA polymerase II large subunit + phosphate.
Identifier: GO:0180006
Synonyms: RNA polymerase II C-terminal domain S2 phosphatase activity
Parent terms: is a RNA polymerase II CTD heptapeptide repeat phosphatase activity
